X-linked intellectual developmental disorder 109
Homo sapiens, Alliance of Genome Resources disease annotations

A syndromic X-linked intellectual disability characterized by mildly to moderately impaired intellectual development associated with learning difficulties, communication deficits, attention problems, hyperactivity, and autistic behavior and that has material basis in disruption of the FMR2 gene (AFF2), either by expansion of a CCG repeat in the 5-prime untranslated region or by deletion.

Identifier: DOID:0080984
Synonyms: AFF2-related condition; fragile site on chromosome Xq28; fragile XE syndrome; FRAXE; FRAXE mental retardation syndrome; FRAXE syndrome
Parent terms: is a syndromic X-linked intellectual disability; is a X-linked recessive disease; is a fragile X syndrome
Evidence codes: IAGP association of genotype and phenotype

Associated genes (1):
- AFF2 (ALF transcription elongation factor 2): implicated, IAGP
